Organism: Homo sapiens
Source: miEAA, miRPathDB GO Molecular function mature

microRNAs (2):
hsa-miR-204-5p, hsa-miR-324-5p

microRNA set: RNA polymerase II transcription coactivator binding
